Organism: Homo sapiens
Source: Enrichr library GWAS Catalog 2025
Set type: genes mapped to variants associated with a trait
Resource: https://www.ebi.ac.uk/gwas

Genes (612):
ABCC9, ABHD17C, ABHD2, ABO, ACCSL, ACHE, ACOX1, ACTA2, ACTRT1, ADAMTS7, ADAMTS8, ADAMTSL3, ADCY5, ADM, ADRA1B, AFAP1, AGAP5, AGBL2, AGPAT1, AHDC1, AIG1, AKAP13, AKAP7, AKR1A1, ALDH1B1,
ALDH8A1, AMH, AMPD3, ANKUB1, AP3D1, APOB, APOE, ARHGAP12, ARHGAP24, ARHGAP26, ARHGAP42, ARID1B, ARL14, ARL15, ARL17A, ARL3, ARMH3, ARVCF, ASAP2, ASB13, ASMT, ATG7, ATP1B3, ATP2B1, ATP8B4,
B9D2, BCAS3, BCAT1, BDH2, BICC1, BLK, BMP2, BMP6, BNC2, BNIP1, BORCS7, BRD1, BUD13, C1QTNF7, C2CD4B, C5, CACNA1D, CACNB2, CADM2, CAPZA2, CASQ2, CASZ1, CCDC141, CCDC197, CCDC30,
CCDC6, CCDC71L, CCN1, CCND2, CCNH, CD3D, CD3E, CD46, CDC123, CDC16, CDC25A, CDH11, CDH13, CDH17, CDK14, CDK6, CDKAL1, CDKN1A, CDKN2B, CDKN2C, CDYL2, CELA2A, CELF2, CENPP, CENPW,
CEP120, CEP164, CEP68, CEP83, CFDP1, CHD2, CHIC2, CHRM2, CIB4, CILP2, CKAP5, CLEC16A, CLINT1, CMSS1, CNNM2, CNOT1, CNTF, CNTRL, COBLL1, COG5, COL15A1, COL21A1, COL4A1, COL6A1, COL6A3,
COPRS, COPS8, CR1L, CRADD, CREB3L2, CREB5, CRIP3, CRISPLD1, CRK, CSNK1G3, CTNNA3, CTNND1, CTNND2, CUX2, CWF19L2, CYBRD1, CYP11B1, CYP11B2, CYP17A1, CYP20A1, CYP2C19, CYP2C9, CYP46A1, CYP51A1, CYTH1,
DAP, DAZAP1, DDAH1, DDI2, DIO3, DIP2A, DMAC1, DMRTA1, DNMT3B, DOT1L, DPF3, DYNLRB1, EBF1, EDN1, EDNRA, EEPD1, EFEMP1, EIF2AK4, ELL, EML1, EMSY, EOMES, EPC2, ERAL1, ERG,
ESR1, EVA1C, EVX1, FADS2, FAF1, FAM13A, FAM174B, FAM186B, FAM193A, FAT3, FBLN5, FBN1, FBN2, FBXL17, FBXL19, FBXL7, FCSK, FER, FERMT2, FES, FGD5, FGD6, FGF5, FGGY, FHL2,
FHL3, FHL5, FHOD3, FIGN, FLNB, FN1, FNDC1, FNDC3B, FOXD1, FOXN3, FOXO3, FOXP1, FTMT, FTO, FUT9, FZD1, FZD2, G6PC2, GABRB1, GARRE1, GATA2, GATAD2A, GCK, GDF5, GDF7,
GEM, GIPR, GJA1, GLT8D1, GLYAT, GMDS, GNAO1, GOLGA4, GOSR2, GPATCH8, GRB14, GRM4, GTF2B, GUCY1A1, GUCY1A2, GUCY1B1, H1-7, H2AC6, H3C12, H4C13, HAUS6, HDAC9, HGFAC, HHIPL1, HIBADH,
HIVEP3, HMGA2, HNF4G, HOMEZ, HOXA3, HOXB7, HOXC4, HRH1, HSD17B1, HSF2, HYDIN, ICAM1, IDH2, IGFBP1, IGFBP3, IGFBP5, IL6, INO80, INPP5A, INPP5B, INSR, INTS11, ITGA1, ITGA9, ITGB5,
ITIH1, JAG1, JCAD, JPH2, KANSL1, KCNH4, KCNJ11, KCNK3, KCNQ5, KDM1A, KDM4B, KDM5A, KIAA0753, KIAA1755, KIF15, KIF5B, KLB, KLHL29, KMT5A, LACTB, LARP4, LCA5L, LDAH, LDB1, LETM2,
LHFPL2, LIG3, LIMK1, LIN54, LLPH, LPL, LPXN, LRCH1, LRIG1, LRP1, LRRC69, LSP1, LTBP2, MAEA, MAK16, MALRD1, MAP2K2, MAP4, MAP9, MAPK4, MARVELD3, MBD5, MBOAT2, MCF2L, MED13L,
MEI1, MET, MFGE8, MILR1, MITF, MLIP, MN1, MORF4L1, MRC2, MRO, MRPL4, MSH5, MSI2, MSRA, MTAP, MTCH2, MTERF1, MTF1, MTHFR, MTNR1B, MUC12, MXRA7, MYBPC3, MYEOV, MYH11,
MYH6, MYO1C, MYO1E, NAB1, NADK, NAV1, NBEAL1, NCAM1, NDUFAF6, NEBL, NEK6, NEMP2, NEURL3, NFAT5, NFKBIA, NHERF2, NIN, NME7, NMT1, NNT, NOL12, NOTCH3, NOX4, NPAS2, NPNT,
NPPA, NPPB, NPR3, NRG1, NRIP1, NT5C2, NUCB2, NUP160, OBI1, ODF2L, OR6Q1, OSBPL7, OSR1, P3H4, PAIP2B, PALLD, PAPPA, PAPPA2, PARP11, PBX3, PBX4, PCOLCE2, PDE1A, PDE3A, PDGFC,
PDGFRA, PDLIM5, PECAM1, PFKM, PGBD1, PHACTR1, PHACTR4, PHC2, PHF19, PHTF2, PIK3CG, PITPNM3, PKN2, PLCD3, PLCE1, PLEKHJ1, PLPP3, PLXDC2, PLXNC1, PNPT1, POC5, PODXL, POGZ, POLR2L, PPP1R3E,
PPP4R2, PPP6C, PRDM11, PRDM6, PRDM8, PRELID3B, PRKAG1, PRKAG2, PRKCE, PRKD3, PROM1, PRPF40A, PRPH2, PRR16, PSMG2, PTCD2, PTCD3, PTEN, PTGDR, PTPRD, PXDNL, PYY, QSOX1, RABGAP1, RAMP2,
RBBP6, RBM25, RGL3, RIN3, RNF122, RNF126, RNF144B, RNF207, RNLS, RPEL1, RPTOR, RRAS, RREB1, RSPO3, RXFP2, S100A4, SAMD4A, SAPCD1, SARNP, SCAI, SCN10A, SDCCAG8, SEMA4B, SETBP1, SETD6,
SF3A2, SF3A3, SGCD, SGIP1, SGMS1, SHB, SHOX2, SHROOM3, SIPA1, SIRT1, SKAP1, SLAIN2, SLC14A2, SLC18A1, SLC1A4, SLC20A2, SLC22A3, SLC22A7, SLC24A3, SLC25A33, SLC26A7, SLC2A4, SLC30A10, SLC4A7, SLK,
SLX4IP, SMAD3, SMARCA1, SMG6, SMOC2, SNTG1, SNX19, SOD2, SOS2, SOX6, SPSB1, SPTBN4, SRCAP, SRFBP1, STAM2, STEAP2, STN1, SUGCT, SUPT6H, SVEP1, SWAP70, SYT1, SYT13, SYT4, TBC1D1,
TBCK, TBL1XR1, TBX18, TBX2, TCEA2, TCF21, TCF4, TCF7L1, TCF7L2, TCHP, TEC, TERF2, TET1, TGFB1, TGFBR3, THAP12, THBS2, THSD4, TMBIM4, TMEM100, TMEM144, TMEM161B, TMEM239, TMEM270, TNF,
TNP1, TNRC6A, TNRC6B, TNS3, TP53, TPM1, TRAF1, TRAF7, TRANK1, TRAPPC9, TRHR, TRIM47, TRIM59, TRIM8, TRIOBP, TRPM7, TSC22D2, TSPAN14, TTBK1, TTC1, TTC29, TTI2, TTLL6, TWIST1, UBAP1,
UBE2I, UFL1, UGT2A1, ULK4, UPF3A, UQCR10, USP36, VAC14, VMP1, WASHC2C, WBP1L, WDR1, WIPF1, WNT2B, WNT7A, WT1, WWP2, XRCC6, YAP1, YKT6, YY1, ZBTB44, ZBTB7A, ZCCHC2, ZEB1,
ZFAT, ZFHX4, ZNF318, ZNF33B, ZNF385B, ZNF438, ZNF467, ZNF516, ZNF618, ZNF638, ZNF827, ZNF831

Gene set: PULSE PRESSURE
